Compound: PD182043
Species: Homo sapiens
Database: Probes & Drugs

Targets (7):
- CA1 (carbonic anhydrase 1): biochemical pActivity 5.01
- CA2 (carbonic anhydrase 2): biochemical pActivity 7.14
- CA3 (carbonic anhydrase 3): biochemical pActivity 4.97
- CA4 (carbonic anhydrase 4): biochemical pActivity 6.76
- CA9 (carbonic anhydrase 9): biochemical pActivity 7.17
- MTCA1: biochemical pActivity 6.39
- MTCA2: biochemical pActivity 5.34
